pm7
Caenorhabditis briggsae, WormBase anatomy annotations

seventh pharyngeal muscle cell layer

Identifier: WBbt:0003721
Parent terms: is a pharyngeal muscle cell; part of terminal bulb

Genes expressed here (1):
- CBG02702 (Protein CBG02702): WBPaper00044493
